gonorrhea
Homo sapiens, Harmonizome dataset DISEASES Text-mining Gene-Disease Association Evidence Scores

A primary bacterial infectious disease that is a sexually transmitted infection, located_in uterus, located_in fallopian tube, located_in urethra, located_in mouth, located_in throat, located_in eye or located_in anus, has_material_basis_in Neisseria gonorrhoeae, which is transmitted_by contact with the penis, vagina, mouth, or anus or transmitted_by congenitally from mother to baby during delivery. The infection has_symptom burning sensation during urination, has_symptom discharge from the penis, has_symptom increased vaginal discharge, or has_symptom vaginal bleeding between periods. (Human Disease Ontology, DOID_7551)

Set type: disease
Association: gene-disease associations from automated text-mining of biomedical literature
Measurement: association by text-mining

Genes (116):
- EXTL3 (exostosin like glycosyltransferase 3)
- ANXA4 (annexin A4)
- CEACAM1 (CEA cell adhesion molecule 1)
- ACKR5 (atypical chemokine receptor 5)
- RPS5 (ribosomal protein S5)
- ATAD2 (ATPase family AAA domain containing 2)
- CD4 (CD4 molecule)
- CEACAM3 (CEA cell adhesion molecule 3)
- CDC73 (cell division cycle 73)
- BDH2 (3-hydroxybutyrate dehydrogenase 2)
- MTMR12 (myotubularin related protein 12)
- CSPG5 (chondroitin sulfate proteoglycan 5)
- ANXA2 (annexin A2)
- WASF3 (WASP family member 3)
- NXT1 (nuclear transport factor 2 like export factor 1)
- LTF (lactotransferrin)
- B4GALNT2 (beta-1,4-N-acetyl-galactosaminyltransferase 2 (SID blood group))
- TTC39A (tetratricopeptide repeat domain 39A)
- ASGR2 (asialoglycoprotein receptor 2)
- ASGR1 (asialoglycoprotein receptor 1)
- BDH1 (3-hydroxybutyrate dehydrogenase 1)
- NLRP2 (NLR family pyrin domain containing 2)
- FLNA (filamin A)
- TAMALIN (trafficking regulator and scaffold protein tamalin)
- ARRB1 (arrestin beta 1)
- CEP104 (centrosomal protein 104)
- ZBTB32 (zinc finger and BTB domain containing 32)
- ABO (ABO, alpha 1-3-N-acetylgalactosaminyltransferase and alpha 1-3-galactosyltransferase)
- CDH4 (cadherin 4)
- RICTOR (RPTOR independent companion of MTOR complex 2)
- CEACAM6 (CEA cell adhesion molecule 6)
- LY6E (lymphocyte antigen 6 family member E)
- TLR4 (toll like receptor 4)
- MAPK10 (mitogen-activated protein kinase 10)
- SLPI (secretory leukocyte peptidase inhibitor)
- SPG7 (SPG7 matrix AAA peptidase subunit, paraplegin)
- MSRA (methionine sulfoxide reductase A)
- TLR1 (toll like receptor 1)
- OR10T2 (olfactory receptor family 10 subfamily T member 2)
- LTB (lymphotoxin beta)
- ANXA6 (annexin A6)
- DCPS (decapping enzyme, scavenger)
- CD248 (CD248 molecule)
- AHR (aryl hydrocarbon receptor)
- OR4F29 (olfactory receptor family 4 subfamily F member 29)
- SDCBP (syndecan binding protein)
- FRY (FRY microtubule binding protein)
- FADD (Fas associated via death domain)
- ACR (acrosin)
- ATAD3A (ATPase family AAA domain containing 3A)
- INTS11 (integrator complex subunit 11)
- CD46 (CD46 molecule)
- NPTXR (neuronal pentraxin receptor)
- OR6B2 (olfactory receptor family 6 subfamily B member 2)
- RPIA (ribose 5-phosphate isomerase A)
- STC1 (stanniocalcin 1)
- PPARGC1B (PPARG coactivator 1 beta)
- TF (transferrin)
- LRPAP1 (LDL receptor related protein associated protein 1)
- CD79A (CD79a molecule)
- PER2 (period circadian regulator 2)
- MID2 (midline 2)
- CRYGD (crystallin gamma D)
- DPT (dermatopontin)
- IMMT (inner membrane mitochondrial protein)
- PGC (progastricsin)
- SIK1 (salt inducible kinase 1)
- KLK3 (kallikrein related peptidase 3)
- CAMP (cathelicidin antimicrobial peptide)
- UNG (uracil DNA glycosylase)
- SIX1 (SIX homeobox 1)
- CEACAM8 (CEA cell adhesion molecule 8)
- PER1 (period circadian regulator 1)
- AK6 (adenylate kinase 6)
- TLR6 (toll like receptor 6)
- WARS1 (tryptophanyl-tRNA synthetase 1)
- NOD1 (nucleotide binding oligomerization domain containing 1)
- ZMPSTE24 (zinc metallopeptidase STE24)
- CAT (catalase)
- RNASEL (ribonuclease L)
- CLEC2A (C-type lectin domain family 2 member A)
- CPN1 (carboxypeptidase N subunit 1)
- PORCN (porcupine O-acyltransferase)
- FDPS (farnesyl diphosphate synthase)
- RHCE (Rh blood group CcEe antigens)
- JPT1 (Jupiter microtubule associated homolog 1)
- TGM4 (transglutaminase 4)
- MARS1 (methionyl-tRNA synthetase 1)
- CD69 (CD69 molecule)
- CFD (complement factor D)
- TLR9 (toll like receptor 9)
- LYZ (lysozyme)
- LUM (lumican)
- SERPINA6 (serpin family A member 6)
- PER3 (period circadian regulator 3)
- ACP3 (acid phosphatase 3)
- AMD1 (adenosylmethionine decarboxylase 1)
- TBP (TATA-box binding protein)
- AURKB (aurora kinase B)
- SUMF2 (sulfatase modifying factor 2)
- MMP11 (matrix metallopeptidase 11)
- CD209 (CD209 molecule)
- ITGB2 (integrin subunit beta 2)
- UMOD (uromodulin)
- PTPN11 (protein tyrosine phosphatase non-receptor type 11)
- IL11 (interleukin 11)
- HLA-DMA (major histocompatibility complex, class II, DM alpha)
- IARS1 (isoleucyl-tRNA synthetase 1)
- ALLC (allantoicase)
- CP (ceruloplasmin)
- RHD (Rh blood group D antigen)
- COX5A (cytochrome c oxidase subunit 5A)
- UROD (uroporphyrinogen decarboxylase)
- CSH1 (chorionic somatomammotropin hormone 1)
- WDFY2 (WD repeat and FYVE domain containing 2)
- CFP (complement factor properdin)
